# Guanidinoacetate methyltransferase deficiency

Organism: Homo sapiens
Source: Enrichr library Rare Diseases AutoRIF ARCHS4 Predictions
Set type: genes associated with a disease
Resource: https://amp.pharm.mssm.edu/geneshot/

Genes (200):
A1CF, AADAC, ABCB11, ABCB4, ABCG5, ABCG8, ACOT12, ACOX2, ACSM2A, ACSM2B, ACSM5, ACY1, ADH1A, ADH1C, ADH4, ADH6, AFM, AGT, AGXT, AGXT2, AKR1C4, AKR7A3, ALB, ALDH4A1, AMBP,
AMDHD1, ANG, ANGPTL3, AOX1, APCS, APOA5, APOC1, APOC2, APOC3, APOC4, APOC4-APOC2, APOF, APOH, ARG1, ASGR2, ASL, BAAT, BHMT, BHMT2, C2, C3, C3P1, C4A, C4B, C4BPA,
C5, C6, C8A, C8B, C9, CERS2, CES1, CFB, CFHR1, CFHR2, CFHR3, CFHR4, CFHR5, CLUH, CPB2, CYP2A6, CYP2B6, CYP2C18, CYP2C8, CYP2C9, CYP2D6, CYP2E1, CYP2J2, CYP3A4, CYP4A11,
CYP4A22, CYP4F2, CYP8B1, DMGDH, DPYS, EHHADH, ENTPD5, EPHX1, F11, F12, F13B, F2, F7, F9, FCN2, FETUB, FGA, FGB, FGG, FGL1, FMO3, FTCD, G6PC1, GBP7, GJB1,
GLYAT, GLYATL1, GLYCTK, GNMT, GPT, GYS2, HABP2, HAO1, HAO2, HGD, HGFAC, HMGCS2, HNF4A, HP, HPD, HPN, HPR, HPX, HRG, HSD17B6, INHBC, ITIH1, ITIH3, ITIH4, KHK,
KNG1, LDHD, LPA, MAOB, MASP2, MAT1A, MBL2, MGAT4B, MLXIPL, MST1, MTARC2, MTND4P20, NAT2, NR1H4, NR1I2, NUCB1, ORM1, ORM2, OTC, PAH, PC, PCK1, PCK2, PCYT2, PGLYRP2,
PLA2G12B, PLG, PLGLB2, PON1, POR, PROC, PRODH2, RBP4, RBP5, REEP6, RGN, RP4-608O15.3, RP5-966M1.6, SAA4, SDS, SEC16B, SELENOP, SEPHS2, SERPINA1, SERPINA4, SERPINC1, SERPIND1, SERPINF2, SHMT1, SLC10A1,
SLC22A1, SLC22A7, SLC25A47, SLC27A2, SLC28A1, SLC2A2, SLC38A3, SLC39A14, SLCO1B1, TAT, TDO2, TF, TFR2, TMEM176A, TMPRSS6, TST, UGT1A3, UGT1A4, UGT1A9, UGT2B10, UGT2B15, UGT2B4, UGT2B7, UROC1, VTN
